GNE myopathy
Homo sapiens, GenCC gene-disease validity submissions

Identifier: MONDO:0011603

Genes (1):
- GNE (glucosamine (UDP-N-acetyl)-2-epimerase/N-acetylmannosamine kinase): strong (autosomal recessive, Genomics England PanelApp); strong (autosomal recessive, Labcorp Genetics (formerly Invitae)) PMID:10330343 PMID:11528398; definitive (autosomal recessive, Myriad Women's Health); supportive (autosomal dominant, Orphanet) PMID:11916006 PMID:20301439; 2 more
